MARS2
Homo sapiens, miEAA, miRTarBase mature

microRNAs (26):
hsa-miR-98-5p, hsa-miR-6891-5p, hsa-let-7a-5p, hsa-let-7g-5p, hsa-miR-4695-5p, hsa-let-7b-5p, hsa-miR-196b-5p, hsa-miR-3612, hsa-miR-4691-3p, hsa-miR-4533, hsa-miR-6079, hsa-let-7i-5p, hsa-let-7f-5p, hsa-miR-149-5p, hsa-miR-4458, hsa-miR-1252-5p, hsa-let-7d-5p, hsa-miR-5582-5p, hsa-miR-3202, hsa-let-7c-5p, hsa-miR-3173-3p, hsa-miR-6740-5p, hsa-miR-650, hsa-miR-4500, hsa-let-7e-5p,
hsa-miR-196a-5p
